Organism: Pseudomonas aeruginosa PAO1
Source: iModulonDB, dataset precise364
Method: independent component analysis of an RNA expression compendium
Expression variance explained: 0.71%

Member genes:
- trpA (PA0035): tryptophan synthase subunit alpha [Amino acid transport and metabolism]
- trpB (PA0036): tryptophan synthase subunit beta [Amino acid transport and metabolism]
- PA0102: carbonic anhydrase [Inorganic ion transport and metabolism]
- PA0103: sulfate transporter [Inorganic ion transport and metabolism]
- PA0187: hypothetical protein [Secondary metabolites biosynthesis, transport, and catabolism]
- PA0188: hypothetical protein [Function unknown]
- PA0320: hypothetical protein [Function unknown]
- PA0327: hypothetical protein [Function unknown]
- PA1026: hypothetical protein [Transcription]
- PA1027: aldehyde dehydrogenase [Energy production and conversion]
- PA1028: oxidoreductase [Amino acid transport and metabolism]
- oprH (PA1178): PhoP/Q and low Mg2+ inducible outer membrane protein H1 [Cell wall/membrane/envelope biogenesis]
- phoP (PA1179): two-component response regulator PhoP [Transcription]
- phoQ (PA1180): two-component sensor PhoQ [Signal transduction mechanisms]
- cyoA (PA1317): cytochrome o ubiquinol oxidase subunit II [Energy production and conversion]
- cyoB (PA1318): cytochrome o ubiquinol oxidase subunit I [Energy production and conversion]
- cyoC (PA1319): cytochrome o ubiquinol oxidase subunit III [Energy production and conversion]
- cyoD (PA1320): cytochrome o ubiquinol oxidase subunit IV [Energy production and conversion]
- PA1331: hypothetical protein [Inorganic ion transport and metabolism]
- PA1343: hypothetical protein
- PA1797: hypothetical protein [Defense mechanisms]
- PA1972: hypothetical protein [Function unknown]
- PA2018: multidrug efflux protein [Intracellular trafficking, secretion, and vesicular transport]
- PA2019: multidrug efflux lipoprotein [Cell wall/membrane/envelope biogenesis]
- mexZ (PA2020): transcriptional regulator [Transcription]
- PA2312a: hypothetical protein
- PA2345: hypothetical protein [Function unknown]
- msuE (PA2357): FMN reductase MsuE [Function unknown]
- PA2358: hypothetical protein
- opdT (PA2505): tyrosine porin OpdT [Function unknown]
- PA2506: hypothetical protein
- czcA (PA2520): resistance-nodulation-cell division (RND) divalent metal cation efflux transporter CzcA [Inorganic ion transport and metabolism]
- czcB (PA2521): resistance-nodulation-cell division (RND) divalent metal cation efflux membrane fusion protein CzcB [Cell wall/membrane/envelope biogenesis]
- czcC (PA2522): outer membrane protein CzcC [Cell wall/membrane/envelope biogenesis]
- czcR (PA2523): two-component response regulator [Transcription]
- PA2524: two-component sensor [Signal transduction mechanisms]
- PA2604: hypothetical protein [Function unknown]
- PA2655: hypothetical protein
- PA2656: two-component sensor [Signal transduction mechanisms]
- PA2657: two-component response regulator [Transcription]
- PA2658: hypothetical protein [Function unknown]
- PA2659: hypothetical protein [Function unknown]
- PA2807: hypothetical protein [Inorganic ion transport and metabolism]
- ptrA (PA2808): repressor PtrA
- htpX (PA2830): protease HtpX [Post-translational modification, protein turnover,and chaperones]
- PA3411: hypothetical protein
- PA3412: hypothetical protein [Function unknown]
- dgkA (PA3603): diacylglycerol kinase [Cell wall/membrane/envelope biogenesis]
- PA3690: metal-transporting P-type ATPase [Inorganic ion transport and metabolism]
- PA3712: hypothetical protein [Function unknown]
- tpbA (PA3885): protein tyrosine phosphatase TpbA [Signal transduction mechanisms]
- phzB1 (PA4211): phenazine biosynthesis protein [Function unknown]
- inaA (PA4378): hypothetical protein [Signal transduction mechanisms]
- PA4379: hypothetical protein [Secondary metabolites biosynthesis, transport, and catabolism]
- PA4517: hypothetical protein [Function unknown]
- PA4714: hypothetical protein [Function unknown]
- PA4818: hypothetical protein [Cell wall/membrane/envelope biogenesis]
- PA4819: glycosyl transferase family protein [Cell wall/membrane/envelope biogenesis]
- PA4820: hypothetical protein [Function unknown]
- PA5217: iron ABC transporter substrate-binding protein [Inorganic ion transport and metabolism]
- PA5383: hypothetical protein [Function unknown]
- aspA (PA5429): aspartate ammonia-lyase [Amino acid transport and metabolism]
- PA5528: hypothetical protein [Function unknown]

iModulon: CzcR iModulon
Regulator: Fur or CzcR
Function: Resistance-nodulation-cell division (RND) divalent metal cation
Category: Metal Homeostasis
Overlap with the known regulon: precision 11%, recall 70%
